# MHHCALL2 HAEMATOPOIETIC AND LYMPHOID TISSUE

Organism: Homo sapiens
Source: Enrichr library Cancer Cell Line Encyclopedia
Set type: genes highly expressed in a cancer cell line relative to other lines
Resource: https://portals.broadinstitute.org/ccle/home

Genes (209):
ABHD17B, ADGRF3, ARK2N, ARMH1, ARPP21, ATRNL1, BACH2, BCL2, BLNK, BRCA2, BRWD1, C21orf58, CAPSL, CATSPER2, CCDC152, CCDC62, CCDC69, CCDC81, CD19, CD1C, CD22, CD27, CD52, CD72, CD96,
CDK9, CDKN2B-AS1, CEP192, CIITA, CLEC2D, CLECL1, CLSPN, CLTC-IT1, CNOT6L, COL8A2, DGKD, DNTT, DOK3, DPEP1, DRAXIN, DRICH1, DYRK1A, E2F2, EBF1, EHMT1, ENTPD1, ERG, FLT1, FLT3, FLT4,
FRMPD1, GAB1, GABPB1-IT1, GLT1D1, GPR18, HIPK1, HLA-DPB1, HLA-DQA1, HMHB1, HPS4, HSF5, HVCN1, ICOSLG, IFNA10, IGHM, IGHV1-69, IGHV3-72, IGLL1, IKZF2, IPCEF1, IRAG2, KCNJ2, KCNJ2-AS1, KCNK12, KCNK9,
KCNMB1, LAT2, LCN10, LDLRAD4, LEF1, LGR5, LINC00324, LINC00528, LOC100128751, LOC100130100, LOC100130458, LOC100130503, LOC100505549, LOC100505657, LOC100505801, LOC100506459, LOC100507043, LOC100507254, LOC100507278, LOC100507322, LOC100652825, LOC100653021, LOC283693, LOC286467, LOC441179,
LOC641518, LOC643529, LOC646214, LOC728175, LPAR5, LPIN2, LRRC2, LRRC70, LRRC8C-DT, MATK, MDM2, MEF2A, MS4A1, MYOM1, N4BP2L2-IT2, N4BP3, NCF4, NEIL1, NFATC1, NIBAN3, NLGN4X, NOG, NUSAP1, OR7D2, P2RX1,
P2RY8, PAN3, PAN3-AS1, PAXBP1, PDCD7, PFKL, PHLPP1, PIK3CG, PLCH1, PPP1R16B, PRKCE, PRKX, PRR29, PRX, PTGDR, PTK2B, PVRIG, QRSL1, RAD9B, RAG2, RASGRP1, RBM11, RCBTB1, RCBTB2, RIPPLY3,
RNF138, RRN3P3, RTKN2, S1PR3, SAG, SCAF4, SCARF1, SCML4, SERBP1, SLAMF1, SLC22A16, SLC35E3, SLC7A3, SLC8A1, SMC1A, SMCHD1, SMIM24, SON, SPCS2, ST8SIA5, STARD9, STIM2, STK38, TAS2R4, TASL,
TBC1D14, TCL1A, TEC, TLE4, TLR10, TMEM106A, TMEM221, TRAC, TRAJ41, TRAPPC10, TRAPPC8, TRH, TSIX, TSLIG3B, TTC39C, TTF1, UBASH3B, VAT1L, VPREB1, VPREB3, VPS13C, YPEL1, ZAP70, ZBTB14, ZC3H12D,
ZCCHC7, ZFX, ZNF236, ZNF519, ZNF609, ZNF626, ZNF70, ZNF709, ZNF749
